mucopolysaccharidosis type IIIB
Homo sapiens, Rat Genome Database disease ontology annotations

A mucopolysaccharidosis III characterized by neurodegeneration, behavioral problems, mild skeletal changes, and shortened life span that has material basis in homozygous or compound heterozygous mutation in NAGLU on chromosome 17q21.2.

Identifier: DOID:0111394
Synonyms: MPS 3 B; MPS3B; MPS III B; MPS IIIB; MPSIIIB; MPS IIIB - Sanfilippo syndrome B
Parent terms: is a autosomal recessive disease; is a mucopolysaccharidosis III
Evidence codes: IAGP association of genotype and phenotype

Genes annotated directly (2):
- NAGLU (N-acetyl-alpha-glucosaminidase): IAGP from ClinVar; IAGP from OMIM; IAGP from ClinVar PMID:10094189; 28 more
- PAK3 (p21 (RAC1) activated kinase 3): IAGP from ClinVar PMID:25666757
